hsa-miR-3188
Homo sapiens, Harmonizome dataset TargetScan Predicted Conserved microRNA Targets

Link: http://www.targetscan.org/cgi-bin/targetscan/vert_70/targetscan.cgi?mirg=hsa-miR-3188
Set type: microRNA
Association: target gene-microRNA associations predicted using conserved miRNA seed sequences
Measurement: association by computational motif search

Genes (236):
RICTOR, WDR17, TMEM86A, CEL, DCTD, MPIG6B, KGD4, TRMT10A, KCTD14, IRX5, CROT, BAIAP2, DPYSL3, KHDRBS3, CCNG1, AFF1, PRR9, SLCO4C1, STX2, PCGF3, ABHD17C, UHRF2, NR2E1, TMX4, PON2,
CXCR2, CMTM4, CCDC9B, ZHX2, EPS15, MXD3, CA10, SMARCE1, MCL1, POLR2J, SIN3A, GPR26, ZC3H10, MAGED1, LZTS3, SLC10A1, RALGPS1, PARP8, AKAP12, SCGB1C1, LRP2, PHC3, SLC30A8, ARMC1, M1AP,
IGDCC4, DGAT2, NDUFC2-KCTD14, SLC25A4, ST6GALNAC3, PTPA, LARP4B, CRTAP, DCT, NUFIP1, CXCL9, ITCH, PPP2CA, GLG1, ELN, KCNF1, VPS33B, CASK, NANOS1, SDHC, NHSL3, DKC1, ADM, ARHGAP31, FRS2,
TNRC6A, SLC38A1, MDGA2, EIF4E, CNGA2, HECTD1, MTOR, HOXB8, CEP85, MACROD2, POLD3, SLC44A1, RAB37, NF1, SV2A, FNDC5, CPEB2, GRIN2D, MGST3, PEX5, RCAN2, SRSF6, PPP3R1, SHFL, PLXNA4,
GRIA3, RMND5B, TMEM120B, ARHGAP29, ZNF623, ARMC8, MIDEAS, DVL3, GGT7, CYB561D1, STX5, F8, PDPK1, PARP11, MCAM, TNS1, RARG, OGT, VTA1, SECISBP2, HIF1AN, STARD10, SLC12A6, CTNND1, TICRR,
LOC100533997, MAGEA5P, ZBTB39, DHX33, IGSF9B, DDN, DTX3, USP47, NR1D2, FBXO45, MPZ, MBD6, DIPK2B, FNDC10, CNTD1, PIK3R3, UQCC1, TPD52L2, ACTG1, EML6, KCND1, PRPF38B, INPP5A, UBE2I, THY1,
ANKRD40, PTGFRN, CTDNEP1, MTCL2, RAB8B, EEF1AKMT3, KCNJ10, SRCAP, PRUNE1, RBM4, LINC03040, CHI3L1, PRKAB2, C17orf75, DAG1, MEIS1, ACER2, BCL2, R3HDM4, KLF6, LUZP1, SSH2, PLEKHM3, NPAS3, TNRC6B,
CNTNAP1, GDF11, OSBP, SPOCK1, UBE3B, PACS1, USP13, TMEM151B, CPEB3, MGLL, GFRA1, ZNF385A, TPRG1, SLC6A17, DUSP7, NMNAT2, YOD1, TMCC2, CCDC71L, SEPSECS, ZCCHC14, CADM2, PAIP2B, VSIG10, ZBTB41,
DLGAP2, RBFOX2, CAPN6, FOSL2, TNKS, ITPRIPL2, PPFIA3, TRPS1, ZNF831, FAM199X, EEIG1, SYT2, MON2, ORC4, ANKRD28, PPM1H, ONECUT2, GPR173, HIC2, FKTN, EEF2K, SECISBP2L, CUX1, RORA, DUSP4,
C3orf70, POU2F1, LYRM2, ATXN7L3B, HK2, CREB5, TEAD1, FOXK1, SCRT1, NFASC, UCK2
